Phenotype: normal guanine import
Species: Schizosaccharomyces pombe
Database: PomBase single-locus phenotype annotations
Description: A cellular process phenotype observed in the vegetative growth phase of the life cycle in which guanine import into the cell is normal (i.e. indistinguishable from wild type).
Identifier: FYPO:0001806
Synonyms: normal guanine import across plasma membrane; normal guanine import during vegetative growth; normal guanine import into cell; normal guanine uptake
Parent terms: is a normal transport

Genes whose perturbation gives this phenotype (1):
- apt1 (adenine phosphoribosyltransferase): dap1- (unknown, Not assayed or wild type, Substance quantification) PMID:14008
